Organism: Homo sapiens
Source: Enrichr library Rummagene kinases
Set type: gene sets mined from supplementary tables of open-access papers
Resource: https://rummagene.com/

Genes (25):
ADM, ALS2, CKAP4, COL4A2, CREM, DAPP1, EMP1, F13B, FKBP10, GMEB2, H2BC13, HPS3, JCAD, KCNJ8, NAB2, NUP98, OLFML2B, PUS7, RHOB, SAMHD1, STC1, TOE1, WDR43, ZFP36, ZFX

Set: PMC10363146-41598 2023 38681 MOESM1 ESM.pdf-345-SGK269 PEAK1
Study: PMC10363146
